Compound: FEXOFENADINE HYDROCHLORIDE
Species: Homo sapiens
Database: DSigDB
Evidence: PubChem bioassay activity

Targets (1):
- ALOX15 (arachidonate 15-lipoxygenase): Potency 19.9526 uM
